Organism: Rattus norvegicus
Source: Gene Ontology annotations
Aspect: biological process
Evidence codes: IEA electronic annotation; ISO sequence orthology

Genes annotated directly (1):
- Epg5 (ectopic P-granules 5 autophagy tethering factor): involved in, IEA; ISO

Genes annotated directly: involved in, IEA (4):
Slc25a36l1 Slc25a32 Slc25a36 Slc25a33

Further genes annotated to more specific terms (43):
Abcc1, Abcc4, Abcc5, Abcc6, Adcy10, Ankh, Calhm1, Calhm2, Calhm3, Calhm6, Cd47, Gja1, Gjb1, Lrrc8a, Lrrc8b, Lrrc8c, Lrrc8e, P2rx7, Panx1, Psd, Shoc2, Slc17a9, Slc19a1, Slc25a17, Slc25a23,
Slc25a24, Slc25a25, Slc25a31, Slc25a4, Slc25a41, Slc25a42, Slc25a47, Slc25a5, Slc25a51, Slc25a51l1, Slc25a52, Slc25a54, Slc25a5l1, Slc35b1, Slc35b2, Slc35b3, Slc46a2, Trpv4

GO term: nucleotide transport
The directed movement of a nucleotide, any compound consisting of a nucleoside that is esterified with (ortho)phosphate, into, out of or within a cell.
Identifier: GO:0006862
Parent terms: is a organophosphate ester transport; is a nucleobase-containing compound transport
Child terms with annotated genes: pyrimidine nucleotide transport (3); purine nucleotide transport (42); FAD transport (2); cyclic nucleotide transport (10); nucleotide transmembrane transport (30)
